# abnormal vertebrae development

Organism: Mus musculus (genes given as human orthologs)
Source: Harmonizome dataset MPO Gene-Phenotype Associations
Set type: phenotype
Association: gene-phenotype associations from phenotyping studies of knockout mice
Measurement: association by various assays depending on phenotype

anomalous formation of the vertebrae from the sclerotome (Mammalian Phenotype Ontology, MP_0005225)

Genes (51):
NELL1, TULP3, NPR3, MEOX1, CHRD, ACP5, LMX1A, SFRP2, TWSG1, LASP1, KIAA1217, TGFB2, CLEC3B, FOSL2, LFNG, RPL38, CBFB, TRPM6, NPPC, TBX6, FAT4, LRP6, DCHS1, QRFPR, NKX3-2,
PDS5B, RAB23, NOG, FKBP8, HSPG2, FOXC2, ROR2, BMPER, PSEN1, TRAF4, MESP2, DLL3, SUZ12, TBX18, FGFR3, FOXC1, EIF2AK3, PDGFC, HES7, APAF1, VANGL2, RAI1, MYCN, PAX1, TBXT,
PKD1

Link: http://www.informatics.jax.org/searches/Phat.cgi?id=MP:0005225
